GO term: lipid oxidation
Species: Sus scrofa
Database: Gene Ontology annotations
Description: The removal of one or more electrons from a lipid, with or without the concomitant removal of a proton or protons, by reaction with an electron-accepting substance, by addition of oxygen or by removal of hydrogen.
Identifier: GO:0034440
Parent terms: is a lipid modification
Child terms with annotated genes: fatty acid oxidation (49); lipoprotein lipid oxidation (1)
Aspect: biological process
Evidence codes: IBA biological aspect of ancestor; IEA electronic annotation

Genes annotated directly (1):
- ALOXE3 (arachidonate lipoxygenase 3): involved in, IEA

Genes annotated directly: involved in, IEA; IBA (5):
ALOX12 ALOX12B ALOX15 ALOX15B ALOX5

Further genes annotated to more specific terms (48):
- ABCD1 (ATP binding cassette subfamily D member 1)
- ABCD2 (ATP binding cassette subfamily D member 2)
- ABCD3 (ATP binding cassette subfamily D member 3)
- ABCD4 (ATP binding cassette subfamily D member 4)
- ACAD10 (acyl-CoA dehydrogenase family member 10)
- ACAD11 (acyl-CoA dehydrogenase family member 11)
- ACADL (acyl-CoA dehydrogenase long chain)
- ACADM (acyl-CoA dehydrogenase medium chain)
- ACADS (acyl-CoA dehydrogenase short chain)
- ACADVL (acyl-CoA dehydrogenase very long chain)
- ACOX1 (acyl-CoA oxidase 1)
- ACOX2 (acyl-CoA oxidase 2)
- ACOX3 (acyl-CoA oxidase 3, pristanoyl)
- ACOXL (acyl-CoA oxidase like)
- ADH4 (alcohol dehydrogenase 4 (class II), pi polypeptide)
- ADIPOR1 (adiponectin receptor 1)
- AUH (AU RNA binding methylglutaconyl-CoA hydratase)
- BDH2 (3-hydroxybutyrate dehydrogenase 2)
- CHKB (choline kinase beta)
- CPT1A (carnitine palmitoyltransferase 1A)
- CPT1B (carnitine palmitoyltransferase 1B)
- CPT1C (carnitine palmitoyltransferase 1C)
- CPT2 (carnitine palmitoyltransferase 2)
- CROT (carnitine O-octanoyltransferase)
- CYP4V2 (cytochrome P450 family 4 subfamily V member 2)
- DECR1 (2,4-dienoyl-CoA reductase 1)
- ECH1 (enoyl-CoA hydratase 1)
- ECHS1 (enoyl-CoA hydratase, short chain 1)
- ECI1 (enoyl-CoA delta isomerase 1)
- ECI2 (enoyl-CoA delta isomerase 2)
- EHHADH (enoyl-CoA hydratase and 3-hydroxyacyl CoA dehydrogenase)
- ETFB (electron transfer flavoprotein subunit beta)
- GCDH (glutaryl-CoA dehydrogenase)
- HACL1 (2-hydroxyacyl-CoA lyase 1)
- HADH (hydroxyacyl-CoA dehydrogenase)
- HADHA (hydroxyacyl-CoA dehydrogenase trifunctional multienzyme complex subunit alpha)
- HADHB (hydroxyacyl-CoA dehydrogenase trifunctional multienzyme complex subunit beta)
- HAO1 (hydroxyacid oxidase 1)
- HAO2 (hydroxyacid oxidase 2)
- HSD17B10 (hydroxysteroid 17-beta dehydrogenase 10)
- HSD17B4 (hydroxysteroid 17-beta dehydrogenase 4)
- LOC100522569 (complement C1q and tumor necrosis factor-related protein 9)
- MTLN (mitoregulin)
- OTOL1 (otolin 1)
- PEX2 (peroxisomal biogenesis factor 2)
- PHYH (phytanoyl-CoA 2-hydroxylase)
- PPARD (peroxisome proliferator activated receptor delta)
- SAMD1 (sterile alpha motif domain containing 1)
